Compound: MIF
Species: Homo sapiens
Database: Probes & Drugs

Targets (14):
- ALDH1A1 (aldehyde dehydrogenase 1 family member A1): biochemical pActivity 4.45
- AMPC: biochemical pActivity 5.85
- CYP3A4 (cytochrome P450 family 3 subfamily A member 4): biochemical pActivity 4.4
- HPGD (15-hydroxyprostaglandin dehydrogenase): biochemical pActivity 4.4
- KDM4E (lysine demethylase 4E): biochemical pActivity 5.15
- KMT2A (lysine methyltransferase 2A): biochemical pActivity 4.65
- MAPT (microtubule associated protein tau): biochemical pActivity 5.35
- MEN1 (menin 1): biochemical pActivity 4.65
- NPC1 (NPC intracellular cholesterol transporter 1): biochemical pActivity 6.15
- PHKA2 (phosphorylase kinase regulatory subunit alpha 2): biochemical pActivity 4.8
- RAB9A (RAB9A, member RAS oncogene family): biochemical pActivity 6.1
- RORC (RAR related orphan receptor C): biochemical pActivity 5.35
- SMN1 (survival of motor neuron 1, telomeric): biochemical pActivity 4.95
- TP53 (tumor protein p53): biochemical pActivity 5.45
